Organism: Homo sapiens
Source: Alliance of Genome Resources disease annotations
Evidence codes: IEA electronic annotation

Associated genes (1):
- DNAAF1 (dynein axonemal assembly factor 1): implicated via orthology, IEA based on dnaaf1 (Dre)

Disease: testicular germ cell cancer
A testicular cancer that has material basis in germ cells.
Identifier: DOID:5557
Synonyms: germ cell tumor of testis; malignant testicular germ cell neoplasm
Parent terms: is a germ cell cancer; is a testicular cancer
